Organism: Homo sapiens
Source: HGNC gene groups

Members (10):
- CYC1 (cytochrome c1)
- MT-CYB (mitochondrially encoded cytochrome b)
- UQCR10 (ubiquinol-cytochrome c reductase, complex III subunit X)
- UQCR11 (ubiquinol-cytochrome c reductase, complex III subunit XI)
- UQCRB (ubiquinol-cytochrome c reductase binding protein)
- UQCRC1 (ubiquinol-cytochrome c reductase core protein 1)
- UQCRC2 (ubiquinol-cytochrome c reductase core protein 2)
- UQCRFS1 (ubiquinol-cytochrome c reductase, Rieske iron-sulfur polypeptide 1)
- UQCRH (ubiquinol-cytochrome c reductase hinge protein)
- UQCRQ (ubiquinol-cytochrome c reductase complex III subunit VII)

Gene group: Mitochondrial complex III: ubiquinol-cytochrome c reductase complex subunits (UQCR)
The coenzyme Q : cytochrome c-oxidoreductase, sometimes called the cytochrome bc 1 complex, and at other times complex III, is the third complex in the electron transport chain ( EC 1.10.2.2 ), playing a critical role in biochemical generation of ATP ( oxidative phosphorylation ). Complex III is a multisubunit transmembrane protein encoded by both the mitochondrial ( cytochrome b ) and the nuclear genomes (all other subunits). Complex III is present in the mitochondria of all animals and all aerobic eukaryotes and the inner membranes of most eubacteria.
Identifier: HGNC group 642
Parent terms: subgroup of Mitochondrial respiratory chain complexes
